Gene list: 2 iron, 2 sulfur cluster binding
Species: Homo sapiens
Database: Harmonizome dataset GO Molecular Function Annotations 2023
Description: Interacting selectively and non-covalently with a 2 iron, 2 sulfur (2Fe-2S) cluster; this cluster consists of two iron atoms, with two inorganic sulfur atoms found between the irons and acting as bridging ligands. (Gene Ontology, GO_0051537)
Link: http://amigo.geneontology.org/amigo/term/GO:0051537
Set type: molecular function
Association: gene-molecular function associations from curated gene annotations
Measurement: association by literature curation

Genes (13):
AOX1, CIAPIN1, CISD1, CISD2, CISD3, FDX1, FXN, ISCA1, ISCA2, ISCU, RFESD, SDHB, SORD
